Organism: Homo sapiens
Source: Harmonizome dataset DGIdb Drug Targets 2026
Set type: drug
Association: protein-drug associations by data aggregation and curation
Measurement: association by data aggregation

Genes (111):
- FGF14 (fibroblast growth factor 14)
- SLC22A9 (solute carrier family 22 member 9)
- SPECC1L (sperm antigen with calponin homology and coiled-coil domains 1 like)
- PKD1L2 (polycystin 1 like 2 (gene/pseudogene))
- S100A8 (S100 calcium binding protein A8)
- PFDN4 (prefoldin subunit 4)
- RBMS3 (RNA binding motif single stranded interacting protein 3)
- FTCDNL1 (formiminotransferase cyclodeaminase N-terminal like)
- SLAMF1 (signaling lymphocytic activation molecule family member 1)
- FOXP3 (forkhead box P3)
- ENOSF1 (enolase superfamily member 1)
- BCOR (BCL6 corepressor)
- AHRR (aryl hydrocarbon receptor repressor)
- MSH3 (mutS homolog 3)
- KIR2DS4 (killer cell immunoglobulin like receptor, two Ig domains and short cytoplasmic tail 4 (gene/pseudogene))
- TNFAIP3 (TNF alpha induced protein 3)
- ENG (endoglin)
- SLC16A7 (solute carrier family 16 member 7)
- CDH2 (cadherin 2)
- SLC46A1 (solute carrier family 46 member 1)
- ERCC2 (ERCC excision repair 2, TFIIH core complex helicase subunit)
- IL1RN (interleukin 1 receptor antagonist)
- PYGL (glycogen phosphorylase L)
- NFATC1 (nuclear factor of activated T cells 1)
- SLC22A11 (solute carrier family 22 member 11)
- HLA-E (major histocompatibility complex, class I, E)
- KLRD1 (killer cell lectin like receptor D1)
- IKZF1 (IKAROS family zinc finger 1)
- ATIC (5-aminoimidazole-4-carboxamide ribonucleotide formyltransferase/IMP cyclohydrolase)
- S100A12 (S100 calcium binding protein A12)
- DHFR (dihydrofolate reductase)
- ATF5 (activating transcription factor 5)
- POLG (DNA polymerase gamma, catalytic subunit)
- ATP5F1E (ATP synthase F1 subunit epsilon)
- SULT2A1 (sulfotransferase family 2A member 1)
- NFATC2 (nuclear factor of activated T cells 2)
- KLC3 (kinesin light chain 3)
- ICAM3 (intercellular adhesion molecule 3)
- NALCN (sodium leak channel, non-selective)
- SLC22A8 (solute carrier family 22 member 8)
- IGHMBP2 (immunoglobulin mu DNA binding protein 2)
- GSTT1 (glutathione S-transferase theta 1)
- SLC28A3 (solute carrier family 28 member 3)
- BMP7 (bone morphogenetic protein 7)
- TPM3 (tropomyosin 3)
- DOK5 (docking protein 5)
- METTL3 (methyltransferase 3, N6-adenosine-methyltransferase complex catalytic subunit)
- CPT1A (carnitine palmitoyltransferase 1A)
- SOD2 (superoxide dismutase 2)
- NOS3 (nitric oxide synthase 3)
- HSPB2 (heat shock protein family B (small) member 2)
- FOLH1 (folate hydrolase 1)
- PNPLA3 (patatin like domain 3, 1-acylglycerol-3-phosphate O-acyltransferase)
- COL18A1 (collagen type XVIII alpha 1 chain)
- TAT (tyrosine aminotransferase)
- GATA3 (GATA binding protein 3)
- KCNA1 (potassium voltage-gated channel subfamily A member 1)
- IMPDH1 (inosine monophosphate dehydrogenase 1)
- TLR4 (toll like receptor 4)
- NOP2 (NOP2 nucleolar protein)
- CDKN1B (cyclin dependent kinase inhibitor 1B)
- FOLR1 (folate receptor alpha)
- SLC19A1 (solute carrier family 19 member 1)
- HLA-C (major histocompatibility complex, class I, C)
- GSTM1 (glutathione S-transferase mu 1)
- ADA (adenosine deaminase)
- HLA-DQB1 (major histocompatibility complex, class II, DQ beta 1)
- NQO1 (NAD(P)H quinone dehydrogenase 1)
- AFP (alpha fetoprotein)
- HGF (hepatocyte growth factor)
- NCOA3 (nuclear receptor coactivator 3)
- E2F1 (E2F transcription factor 1)
- SLC29A1 (solute carrier family 29 member 1 (Augustine blood group))
- IL10 (interleukin 10)
- BIRC5 (baculoviral IAP repeat containing 5)
- CCND1 (cyclin D1)
- ABCC4 (ATP binding cassette subfamily C member 4 (PEL blood group))
- FCGR3B (Fc gamma receptor IIIb)
- ALOX5 (arachidonate 5-lipoxygenase)
- HLA-DRB1 (major histocompatibility complex, class II, DR beta 1)
- TYMS (thymidylate synthetase)
- FGFR4 (fibroblast growth factor receptor 4)
- CDK9 (cyclin dependent kinase 9)
- NR1I2 (nuclear receptor subfamily 1 group I member 2)
- IL2 (interleukin 2)
- BAX (BCL2 associated X, apoptosis regulator)
- GLS (glutaminase)
- GSK3B (glycogen synthase kinase 3 beta)
- SLCO1B1 (solute carrier organic anion transporter family member 1B1)
- CYP2B6 (cytochrome P450 family 2 subfamily B member 6)
- NTRK1 (neurotrophic receptor tyrosine kinase 1)
- ALK (ALK receptor tyrosine kinase)
- NR3C1 (nuclear receptor subfamily 3 group C member 1)
- FLT3 (fms related receptor tyrosine kinase 3)
- MPHOSPH8 (M-phase phosphoprotein 8)
- TP53 (tumor protein p53)
- POLH (DNA polymerase eta)
- PPARG (peroxisome proliferator activated receptor gamma)
- APEX1 (apurinic/apyrimidinic endodeoxyribonuclease 1)
- POLB (DNA polymerase beta)
- POLI (DNA polymerase iota)
- CYP2C9 (cytochrome P450 family 2 subfamily C member 9)
- CYP2C19 (cytochrome P450 family 2 subfamily C member 19)
- CYP1A2 (cytochrome P450 family 1 subfamily A member 2)
- CYP2D6 (cytochrome P450 family 2 subfamily D member 6 (gene/pseudogene))
- HSD17B10 (hydroxysteroid 17-beta dehydrogenase 10)
- IDH1 (isocitrate dehydrogenase (NADP(+)) 1)
- CYP3A4 (cytochrome P450 family 3 subfamily A member 4)
- VDR (vitamin D receptor)
- NFE2L2 (NFE2 like bZIP transcription factor 2)
- EHMT2 (euchromatic histone lysine methyltransferase 2)

Gene set: METHOTREXATE
A pteridine that has formula C20H22N8O5. (Chemical Entities of Biological Interest Ontology, CHEBI_44185)
Link: https://dgidb.org/results?searchType=drug&searchTerms=METHOTREXATE
